Organism: Mus musculus
Source: miEAA, miRTarBase mature

microRNAs (6):
mmu-miR-882, mmu-miR-494-3p, mmu-miR-706, mmu-miR-26a-5p, mmu-miR-185-5p, mmu-miR-3473a

microRNA set: Zdbf2
